Organism: Mus musculus
Source: MSigDB 2026.2.Mm, Mammalian Phenotype Ontology

Members (27):
- Aicda (activation-induced cytidine deaminase)
- Tlr7 (toll-like receptor 7)
- Ftx (Ftx transcript, Xist regulator, non-protein coding)
- Pik3cd (phosphatidylinositol-4,5-bisphosphate 3-kinase catalytic subunit delta)
- Fasl (Fas ligand)
- N4bp1 (NEDD4 binding protein 1)
- Arhgef1 (Rho guanine nucleotide exchange factor 1)
- Ydjc (YdjC homolog (bacterial))
- Ighg2c (immunoglobulin heavy constant gamma 2C)
- Rgs13 (regulator of G-protein signaling 13)
- Fam72a (family with sequence similarity 72, member A)
- Tyrobp (TYRO protein tyrosine kinase binding protein)
- Il2 (interleukin 2)
- Pkn1 (protein kinase N1)
- Ptpn22 (protein tyrosine phosphatase, non-receptor type 22 (lymphoid))
- Ncf2 (neutrophil cytosolic factor 2)
- Tnip1 (TNFAIP3 interacting protein 1)
- Ighg1 (immunoglobulin heavy constant gamma 1 (G1m marker))
- Efhd2 (EF hand domain containing 2)
- Fcgr2b (Fc receptor, IgG, low affinity IIb)
- Polb (polymerase (DNA directed), beta)
- Itk (IL2 inducible T cell kinase)
- Card11 (caspase recruitment domain family, member 11)
- Gt(ROSA)26Sor (gene trap ROSA 26, Philippe Soriano)
- Was (Wiskott-Aldrich syndrome)
- Rinl (Ras and Rab interactor-like)
- S1pr2 (sphingosine-1-phosphate receptor 2)

Gene set: MP_INCREASED_GERMINAL_CENTER_B_CELL_NUMBER
greater number of rapidly cycling mature B cells which have downregulated IgD expression and exhibit high levels of binding by peanut agglutinin (PNA), and are involved in T-dependent immune responses; germinal center B cells are found typically in the germinal centers of lymph nodes and spleen
Exact source: MP:0008177
